Organism: Candida dubliniensis CD36
Source: Gene Ontology annotations
Aspect: molecular function
Evidence codes: IEA electronic annotation

Genes annotated directly (1):
- UGA11 (Uga11p): enables, IEA

GO term: 4-aminobutyrate:2-oxoglutarate transaminase activity
Catalysis of the reaction: 2-oxoglutarate + 4-aminobutanoate = L-glutamate + succinate semialdehyde.
Identifier: GO:0034386
Parent terms: is a transaminase activity
